Organism: Mus musculus
Source: Mouse Genome Informatics, Mammalian Phenotype annotations of single-gene genotypes

Genes whose perturbation gives this phenotype (1):
- Chrm1 (cholinergic receptor, muscarinic 1, CNS): Chrm1<tm1Nmn>/Chrm1<tm1Nmn> PMID:15721569

Phenotype: abnormal auditory cortex tonotopy
any abnormality in the spatial arrangement of structures that subserve various frequencies in the region of the cerebral cortex that receives the auditory radiation from the medial geniculate body
Identifier: MP:0004788
Parent terms: is a abnormal auditory cortex morphology
